# GPI-anchor transamidase complex

Organism: Bos taurus
Source: Gene Ontology annotations
Aspect: cellular component
Evidence codes: IBA biological aspect of ancestor; IEA electronic annotation; ISS sequence or structural similarity

An enzyme complex which in humans and yeast consists of at least five proteins; for example, the complex contains GAA1, GPI8, PIG-S, PIG-U, and PIG-T in human, and Gaa1p, Gab1p, Gpi8p, Gpi16p, and Gpi17p in yeast. Catalyzes the posttranslational attachment of the carboxy-terminus of a precursor protein to a GPI-anchor.

Genes annotated directly (5):
- PIGS (phosphatidylinositol glycan anchor biosynthesis class S): part of, IEA; ISS; IBA
- GPAA1 (glycosylphosphatidylinositol anchor attachment 1): part of, IEA
- PIGU (phosphatidylinositol glycan anchor biosynthesis class U): part of, IEA
- PIGK (phosphatidylinositol glycan anchor biosynthesis class K): part of, IEA; ISS; IBA
- PIGT (phosphatidylinositol glycan anchor biosynthesis class T): part of, IEA; IBA

Identifier: GO:0042765
Synonyms: GPIT complex
Parent terms: is a caspase complex; is a membrane protein complex; is a endoplasmic reticulum protein-containing complex; is a transferase complex; part of endoplasmic reticulum membrane
